Organism: Homo sapiens
Source: Harmonizome dataset Pathway Commons Protein-Protein Interactions
Set type: interacting protein
Association: protein-protein associations from low-throughput or high-throughput protein-protein interaction data
Measurement: association by data aggregation

Genes (3):
- CUL1 (cullin 1)
- NRF1 (nuclear respiratory factor 1)
- PEX5 (peroxisomal biogenesis factor 5)

Gene list: NUDT7
nudix (nucleoside diphosphate linked moiety X)-type motif 7. The protein encoded by this gene is a member of the Nudix hydrolase family. Nudix hydrolases eliminate potentially toxic nucleotide metabolites from the cell and regulate the concentrations and availability of many different nucleotide substrates, cofactors, and signaling molecules. Alternatively spliced transcript variants encoding multiple isoforms have been found for this gene. [provided by RefSeq, Aug 2011] (NCBI Entrez Gene Database, 283927)
Link: http://www.ncbi.nlm.nih.gov/gene/283927
